# lipopolysaccharide binding

Organism: Canis lupus familiaris
Source: Gene Ontology annotations
Aspect: molecular function
Evidence codes: IBA biological aspect of ancestor; IEA electronic annotation; ISS sequence or structural similarity

Binding to a lipopolysaccharide.

Genes annotated directly (1):
- NR4A1 (nuclear receptor subfamily 4 group A member 1): enables, ISS

Genes annotated directly: enables, IEA (16):
- ADGRB1 (adhesion G protein-coupled receptor B1)
- PSMB4 (proteasome 20S subunit beta 4)
- ZRANB2 (zinc finger RANBP2-type containing 2)
- LTF (lactotransferrin)
- CD14 (CD14 molecule)
- CAMP (cathelicidin antimicrobial peptide)
- LY96 (lymphocyte antigen 96)
- NLRP6 (NLR family pyrin domain containing 6)
- DEFB119 (defensin beta 119)
- DROSHA (drosha ribonuclease III)
- CD6 (CD6 molecule)
- GBP1 (guanylate binding protein 1)
- DEFB114 (defensin beta 114)
- HMGB1 (high mobility group box 1)
- F2 (coagulation factor II, thrombin)
- TLR2 (toll like receptor 2)

Genes annotated directly: enables, IBA; IEA (7):
A0A8I3Q0X8 BPI BPIFA2 DEFB136 LBP TLR4 TRIL

Identifier: GO:0001530
Synonyms: LPS binding
Parent terms: is a lipid binding; is a carbohydrate derivative binding
